microRNA set: KATNB1
Species: Homo sapiens
Database: miEAA, miRTarBase mature

microRNAs (3):
hsa-miR-25-3p, hsa-let-7e-5p, hsa-miR-328-3p
